Organism: Rattus norvegicus
Source: Gene Ontology annotations
Aspect: cellular component
Evidence codes: ISO sequence orthology

Genes annotated directly (3):
- Apc (APC regulator of WNT signaling pathway): part of, ISO
- Ctnnb1 (catenin beta 1): part of, ISO
- Scrib (scribble planar cell polarity protein): part of, ISO

GO term: Scrib-APC-beta-catenin complex
A protein complex that contains the Scribble protein (a cell polarity determinant), the tumor suppressor protein adenomatous polyposis coli (APC), and beta-catenin; may be involved in the control of cell proliferation.
Identifier: GO:0034750
Parent terms: is a protein-containing complex; part of cytoplasm
